# resistance to chemicals: increased (Congo Red)

Organism: Candida albicans SC5314
Source: Candida Genome Database phenotype annotations

Genes whose perturbation gives this phenotype (11):
- ESA1 (NuA4 histone acetyltransferase complex catalytic subunit): null, homozygous diploid, classical genetics PMID:23355007
- HAP31 (Hap31p): null, homozygous diploid, classical genetics PMID:40819981
- CAALFM_C103750WA (uncharacterized protein): null, homozygous diploid, classical genetics PMID:38786671
- PAL1: null, homozygous diploid, classical genetics PMID:37998902
- HAP5 (Hap5p): null, homozygous diploid, classical genetics PMID:40819981
- CZF1 (Zn(II)2Cys6 transcription factor CZRF1): null, homozygous diploid, classical genetics PMID:33860578
- ARO1 (Aro1p): repressible, homozygous diploid, classical genetics, repressible conditions (+doxycycline) PMID:29807722
- TAF14 (TATA-binding protein-associated factor): null, homozygous diploid, classical genetics PMID:32320659
- PTC1 (type 2C protein phosphatase): null, homozygous diploid, classical genetics PMID:18708562
- HAP2 (Hap2p): null, homozygous diploid, classical genetics PMID:40819981
- SFP1 (zinc-coordinating transcription factor): null, homozygous diploid, classical genetics, increased tolerance of cell-wall-disrupting agents and zymolyase PMID:36422017

Parent terms: is a resistance to chemicals: increased
